# Korean hemorrhagic fever

Organism: Drosophila melanogaster
Source: Alliance of Genome Resources disease annotations
Evidence codes: IEA electronic annotation

A hemorrhagic fever with renal syndrome that results in infection located in kidney, has material basis in Hantaan virus, which is transmitted by the eurasian field mouse, Apodemus agrarius, or has material basis in Seoul virus, which is transmitted by norwegian rat, Rattus norvegicus. The infection has symptom headache, has symptom back pain, has symptom abdominal pain, has symptom fever, has symptom chills, has symptom nausea, has symptom blurred vision, has symptom flushing of the face, has symptom redness of the eyes, has symptom rash, has symptom low blood pressure, has symptom acute shock, has symptom vascular leakage, and has symptom acute kidney failure, which can cause severe fluid overload.

Associated genes (1):
- FoxP (Forkhead box P): marker via orthology, IEA based on Foxp3 (Rno)

Identifier: DOID:0050200
Parent terms: is a Hantavirus hemorrhagic fever with renal syndrome
